Mis6-Sim4 complex
Candida dubliniensis CD36, Gene Ontology annotations

A protein complex that forms part of the inner kinetochore, which is involved in the loading of the centromeric histone h3 variant CENP-A onto centromeres and in centromere specific heterochromatin formation. The complex contains about 12 proteins, of which two are known as Mis6 and Sim4 in S. pombe and CENP-I and CENP-H in human.

Identifier: GO:0031511
Synonyms: Mis6-Mal2-Sim4 centromere complex; Sim4 complex
Parent terms: is a protein-containing complex; part of inner kinetochore
Aspect: cellular component
Evidence codes: IEA electronic annotation

Genes annotated directly (2):
- CHL4 (Chl4p): part of, IEA
- CD36_84650 (uncharacterized protein): part of, IEA
